IDO2 (Homo sapiens): relations recorded in curated interaction databases

IDO2 interacts with ATF1 (IntAct/BioGRID) [PMID 28514442, 33961781]; BANP (IntAct/BioGRID) [PMID 32296183]; DPP8 (IntAct/BioGRID) [PMID 28514442, 33961781]; EME1 (IntAct/BioGRID) [PMID 28514442, 33961781]; ERICH5 (IntAct/BioGRID) [PMID 28514442]; FAM171A2 (IntAct/BioGRID) [PMID 28514442]; KLF12 (IntAct/BioGRID) [PMID 28514442, 33961781]; LZTS1 (IntAct/BioGRID) [PMID 32296183]; NRN1 (IntAct/BioGRID) [PMID 28514442, 33961781]; SMARCA1 (IntAct/BioGRID) [PMID 28514442]; ULBP2 (IntAct/BioGRID) [PMID 28514442].